# hereditary spastic paraplegia 72B

Organism: Xenopus tropicalis
Source: Alliance of Genome Resources disease annotations
Evidence codes: IEA electronic annotation

A hereditary spastic paraplegia that has material basis in compound heterozygous mutation in the REEP2 gene on chromosome 5q31.

Associated genes (1):
- reep2 (receptor accessory protein 2): implicated via orthology, IEA based on REEP2 (Hsa)

Identifier: DOID:0070642
Synonyms: autosomal recessive spastic paraplegia type 72; spastic paraplegia 72, autosomal recessive; spastic paraplegia 72B; spastic paraplegia 72B, autosomal recessive; SPG72B
Parent terms: is a autosomal recessive disease; is a hereditary spastic paraplegia
